Gene list: fatty liver
Species: Homo sapiens
Database: Harmonizome dataset GAD Gene-Disease Associations
Description: The presence of steatosis in the liver. (Human Phenotype Ontology, HP_0001397)
Set type: disease
Association: gene-disease associations curated from genetic association studies
Measurement: genetic association by data aggregation from genome-wide association and other genetic association studies

Genes (16):
- PZP (PZP alpha-2-macroglobulin like)
- ADIPOR2 (adiponectin receptor 2)
- APOE (apolipoprotein E)
- CLOCK (clock circadian regulator)
- MTHFR (methylenetetrahydrofolate reductase)
- TCF7L2 (transcription factor 7 like 2)
- PPARG (peroxisome proliferator activated receptor gamma)
- PPARA (peroxisome proliferator activated receptor alpha)
- ADIPOR1 (adiponectin receptor 1)
- COL13A1 (collagen type XIII alpha 1 chain)
- CRACR2A (calcium release activated channel regulator 2A)
- TNF (tumor necrosis factor)
- PPARGC1A (PPARG coactivator 1 alpha)
- CHUK (component of inhibitor of nuclear factor kappa B kinase complex)
- ADIPOQ (adiponectin, C1Q and collagen domain containing)
- PPARD (peroxisome proliferator activated receptor delta)
